degranulated pancreatic beta cells
Mus musculus, Mouse Genome Informatics, Mammalian Phenotype annotations of single-gene genotypes

insulin-secreting cells of the pancreas do not contain vesicles containing insulin

Identifier: MP:0009255
Parent terms: is a abnormal pancreatic beta cell morphology

Genes whose perturbation gives this phenotype (5):
- a (nonagouti): A<y>/a PMID:5468422
- Cpe (carboxypeptidase E): Cpe<fat>/Cpe<fat>; Cpe<fat>/Cpe<fat> PMID:2250094
- Lepr (leptin receptor): Lepr<db-5J>/Lepr<db-5J>; Lepr<db-5J>/Lepr<db-5J> PMID:16123339; Lepr<db-9J>/Lepr<db-9J>
- Ins2 (insulin II): Ins2<Akita>/Ins2<+> PMID:9593767
- Alms1 (ALMS1, centrosome and basal body associated): Alms1<Gt(XH152)Byg>/Alms1<Gt(XH152)Byg> PMID:16000322
